GO term: negative regulation of keratinocyte proliferation
Species: Sus scrofa
Database: Gene Ontology annotations
Description: Any process that decreases the rate, frequency or extent of keratinocyte proliferation. Keratinocyte proliferation is the multiplication or reproduction of keratinocytes, resulting in the expansion of a cell population.
Identifier: GO:0010839
Parent terms: is a regulation of keratinocyte proliferation; is a negative regulation of epithelial cell proliferation
Regulates: negatively regulates keratinocyte proliferation
Aspect: biological process
Evidence codes: IEA electronic annotation; ISS sequence or structural similarity

Genes annotated directly (5):
- FGFR2 (fibroblast growth factor receptor 2): involved in, IEA
- KLF9 (KLF transcription factor 9): involved in, IEA; ISS
- MED1 (mediator complex subunit 1): involved in, ISS; IEA
- SNAI2 (snail family transcriptional repressor 2): involved in, IEA
- VDR (vitamin D receptor): involved in, IEA
